Organism: Mus musculus
Source: Enrichr library MGI Mammalian Phenotype 2017
Set type: genes associated with a phenotype

Genes (49):
Arid5b, Cav1, Ccn2, Chst11, Chsy1, Col2a1, Csf1, Dmp1, Dusp6, Dym, Fgf23, Fgfr3, Fos, Ghr, Hapln1, Hdac4, Hspg2, Idua, Ift80, Igf1, Irs1, Kat6b, Lep, Lgals3, Matn3,
Mmp13, Mmp9, Msx2, Ncdn, Nfix, Nlrp3, Npr2, P3h1, Papss2, Ggt1, Phex, Pkdcc, Prkg2, Prrx1, Pth1r, Pthlh, Runx2, Scube2, Slc26a2, Smarcal1, Thrb, Tle4, Tnfrsf11a, Vdr

Gene set: MP:0000165 abnormal long bone hypertrophic chondrocyte zone
